mitotic spindle assembly
Mus musculus, Gene Ontology annotations

Mitotic bipolar spindle assembly begins with spindle microtubule nucleation from the separated spindle pole body, includes spindle elongation during prometaphase, and is complete when all kinetochores are stably attached the spindle, and the spindle assembly checkpoint is satisfied.

Identifier: GO:0090307
Synonyms: spindle assembly involved in mitosis
Parent terms: is a mitotic spindle organization; is a spindle assembly; part of mitotic sister chromatid segregation
Child terms with annotated genes: mitotic spindle midzone assembly (9)
Aspect: biological process
Evidence codes: IBA biological aspect of ancestor; IDA direct assay; IEA electronic annotation; IMP mutant phenotype; ISO sequence orthology; ISS sequence or structural similarity

Genes annotated directly (23):
- Abraxas2 (BRISC complex subunit): involved in, ISS; IBA; ISO
- Cdc20 (cell division cycle 20): acts upstream of or within, IMP PMID:17325031
- Ckap2l (cytoskeleton associated protein 2-like): acts upstream of or within, IMP PMID:24260314
- Cltc (clathrin heavy chain): acts upstream of or within, ISO PMID:18548008
- Flna (filamin, alpha): acts upstream of or within, ISO PMID:18548008
- Golga2 (golgin A2): involved in, ISS; ISO
- Kansl1 (KAT8 regulatory NSL complex subunit 1): involved in, ISS; ISO
- Khdc3 (KH domain containing 3, subcortical maternal complex member): acts upstream of or within, IMP (occurs in 2-cell stage embryo) PMID:19376971
- Kif11 (kinesin family member 11): involved in, ISS; IBA; IEA; ISO
- Kif15 (kinesin family member 15): involved in, ISS
- Kifc1 (kinesin family member C1): involved in, ISS; IBA; ISO
- Kifc5b (kinesin family member C5B): involved in, IBA; ISO
- Map9 (microtubule-associated protein 9): acts upstream of or within, IDA PMID:18782428 | involved in, IBA; IEA; ISO
- Mybl2 (Myb proto-oncogene like 2): acts upstream of or within, IDA PMID:18548008
- Nek2 (NIMA (never in mitosis gene a)-related expressed kinase 2): acts upstream of or within, IMP (occurs in blastoderm cell) PMID:19117032
- Poldip2 (polymerase (DNA-directed), delta interacting protein 2): involved in, ISO
- Prickle1 (prickle planar cell polarity protein 1): involved in, IMP PMID:19706528
- Snhg15 (small nucleolar RNA host gene 15): acts upstream of or within, IMP (occurs in myoblast) PMID:32483152
- Spice1 (spindle and centriole associated protein 1): involved in, IEA; ISS; IBA; ISO
- Stag2 (STAG2 cohesin complex component): involved in, ISO
- Tpx2 (TPX2, microtubule-associated): acts upstream of or within, ISO | involved in, IMP PMID:26165940; ISS; IBA; IEA; 1 more
- Uhrf1 (ubiquitin-like, containing PHD and RING finger domains, 1): acts upstream of or within, ISO | involved in, IEA; ISO
- Zfp207 (zinc finger protein 207): involved in, IDA PMID:26388440; IBA; IEA; ISO

Genes annotated directly: involved in, IEA; ISO (10):
- Pibf1 (progesterone immunomodulatory binding factor 1)
- Kif3b (kinesin family member 3B)
- Kpnb1 (karyopherin subunit beta 1)
- Rangrf (RAN guanine nucleotide release factor)
- Rab11a (RAB11A, member RAS oncogene family)
- Rhoa (ras homolog family member A)
- Bccip (BRCA2 and CDKN1A interacting protein)
- Smc1a (structural maintenance of chromosomes 1A)
- Smc3 (structural maintenance of chromosomes 3)
- Stag1 (STAG1 cohesin complex component)

Genes annotated directly: involved in, ISS; IEA; ISO (7):
- Lsm14a (LSM14A mRNA processing body assembly factor)
- Kansl3 (KAT8 regulatory NSL complex subunit 3)
- Ccdc66 (coiled-coil domain containing 66)
- Ccdc61 (coiled-coil domain containing 61)
- Kif2a (kinesin family member 2A)
- Chek2 (checkpoint kinase 2)
- Misp (mitotic spindle positioning)

Genes annotated directly: involved in, IBA; IEA; ISO (4):
Aaas, Arhgef10, Cep192, Wrap73

Genes annotated directly: involved in, IBA (4):
Abraxas1, Clasp1, Clasp2, Mzt1

Shown not to apply (1):
- Ofd1 (OFD1, centriole and centriolar satellite protein): involved in, IMP PMID:20230748

Further genes annotated to more specific terms (9):
Aurkb, Birc5, Prc1, Cdca8, Kif4, Racgap1, Map10, Incenp, Kif23
